Set: GOBP_INTRACELLULAR_AMINO_ACID_HOMEOSTASIS
Species: Homo sapiens
Database: MSigDB 2026.2.Hs, GO biological process
Description: intracellular amino acid homeostasis
Exact source: GO:0080144

Members (13):
- ACACB (acetyl-CoA carboxylase beta)
- GLS (glutaminase)
- KCTD7 (potassium channel tetramerization domain containing 7)
- NAGS (N-acetylglutamate synthase)
- NR1H4 (nuclear receptor subfamily 1 group H member 4)
- SLC1A2 (solute carrier family 1 member 2)
- SLC1A4 (solute carrier family 1 member 4)
- SLC1A5 (solute carrier family 1 member 5)
- SLC38A3 (solute carrier family 38 member 3)
- SLC66A1 (solute carrier family 66 member 1)
- SLC66A1LP (solute carrier family 66 member 1 like, pseudogene)
- TMEM44 (transmembrane protein 44)
- TPP2 (tripeptidyl peptidase 2)
